Vezf1 (vascular endothelial zinc finger 1)
Mus musculus, DoRothEA, low-confidence levels D and E

Confidence scale: A (highest, curated) to E (lowest, predicted from motifs or co-expression)

Confidence E, positive mode of regulation (932):
Zfy2, Gas6, Camk2n1, Sgcb, Arl14ep, Coq7, Trhde, Pygo1, Egfr, Slc22a23, Herc1, Sel1l, Slc29a4, Rhot1, Adnp, Rab22a, Npy4r, Afmid, Lztfl1, Plxnb2, Ppp3cb, Cebpz, Zmynd11, Cers2, Rsbn1,
Zfp148, Tmem255a, Wdr35, Sp4, Hmbox1, Kidins220, Armc8, Tyw3, Qki, Fam222b, Tcl1b3, Zranb1, Smad2, Nbr1, Cul1, Thrap3, Ipo8, Mib1, Rab5b, Exoc8, Btbd7, Spopfm3, Bcor, Prune1, Tmem63b,
Nxt2, Dip2b, Pla2r1, Fbxl5, Nexmif, Slain2, Atxn1, Mpc2, Lats1, Tdpoz5, Palld, Cacna2d1, Ubr7, Zfy1, Csde1, Fbxo30, Crhr1, Xpr1, Trim29, Ankrd27, Hnrnpf, Rab29, Tnpo1, Creb1, Eif4g2,
Synpo2, Ccdc50, Pcnx1, Evi5, Nrf1, Mocs2, Nup133, Kif13a, Tbx4, Tmem248, Msrb2, Fam20b, Fyco1, Rb1cc1, Zfp597, Rnf14, Pkd2, 2310022B05Rik, Ccser2, Vangl2, Rab23, Scrn1, Slc35f5, Mfsd6, Zfp639,
Taf3, Ctcf, Lhfpl2, Wbp1l, Esyt3, Wdr48, Bcl2l2, Tmem43, 1600012H06Rik, Sirt1, Ube2q1, Prrc2b, Ift54, Zc3h12c, Mmgt1, Ro60, Gabpa, Shoc2, Ubr3, Wac, Dyrk1a, Rapgef2, Champ1, Cwf19l2, Has2,
Rtl6, Tdpoz1, Ddr2, Thumpd2, Zfand3, Arih1, Enah, Ap2a2, Phf20, Dnal1, Tdpoz7, Itgb1, Larp7, Mtmr9, Atl2, Setd2, Dync1li2, Rnf38, Dnah2, 6030458C11Rik, Crtc3, Klhl23, Tlcd3b, Rnf20, Ano7,
Apoa2, Commd2, Aida, Zbtb18, Nacc2, Kdsr, Prss35, Kpna6, Fnbp1, Fermt2, Clip1, Prdm4, Ncor2, Tdpoz2, Alms1, Zfp281, Zfhx3, Sun1, Sec14l1, Sestd1, Sypl1, Ago2, Gse1, Hacd4, Eid1,
Trp53bp2, Zc3h14, Itgav, Bace1, Zfx, Kdm3b, Itpripl2, Zfp518b, Tulp3, Socs6, Cav1, Shox2, Samd12, Itpk1, Sacs, Ate1, Scarb2, Gpm6b, Hdac4, Acvr1, Usp27x, Fbxw11, Zfp1, Atl3, Ube2g1,
Alox12b, Rin1, Stam2, Cipc, Fbxl3, Cacnb2, Dazap2, Gcnt3, Cnot1, Nrep, Tead1, Dst, Sik2, Msh6, Ilrun, Gdap2, Zc3h10, Atrx, Kctd3, Mtmr6, Notch3, Jade1, Cep350, Baiap2, Setd7,
Iglon5, Mier1, Tomm70a, Arhgef5, Mylip, Il10rb, Cep57, Serinc1, Sox10, Ids, Arl8b, Rbsn, Nf1, Ipo5, Vps13d, Fbxo34, Tns1, Tfdp2, H2az2, Spon2, Ppp1r9b, Nipbl, Phf1, Pdzd8, Marf1,
Rc3h2, Smad4, Scn1b, Zeb1, Arid2, Fbrs, Pbx1, Sart3, Ctnnb1, C2, Mylk, Ehmt2, Lad1, S100a16, Cggbp1, Tapt1, Ptpn21, Opcml, Amotl1, Nek7, Rcsd1, Rock2, Slk, Bmpr1a, Dcbld2,
Tceal1, Tdpoz8, Rgp1, Cfl2, Rab14, Parp8, Pura, Slitrk3, Kcnk15, Peg3, Nckap1, Rnf41, Snx27, Jmy, Fxr1, Nptn, Katna1, Tmed5, Prr12, Epm2a, Tmem245, Tcl1b1, Abi2, Ube2d1, Ca11,
Abraxas2, Lrrfip1, Sbno1, Eml5, Tdpoz3, Ppp4r3b, Zbtb4, Nbea, Il3, Tcf12, Raver1, Pcnp, Tada1, Prkag2, Ice1, Nr4a2, Vps4b, Trappc9, Cgrrf1, Gigyf2, Tmem219, Morf4l1, Tob2, Fgf3, Cmtr2,
Tlk2, Mcfd2, Ythdf3, Hyal1, Zcchc3, Dnajb6, Vps13c, Epc1, Pik3ca, Zbtb10, Hmx1, Pbrm1, Chrd, Kcnq2, Kbtbd4, Afdn, Ppp1r18, Pacsin2, Slc6a8, Trappc2l, Large1, Trpm2, Prickle2, Dennd5a, Tecpr2,
Cox11, Osgin2, Zbtb6, App, Nub1, Nr2f1, Ppp1cb, Mpdz, Rock1, Mtmr12, Rab3gap1, Wwc2, Spag9, Phlpp2, Kremen2, Rhod, Ppp1r12a, Vegfc, Phgdh, Zc3h13, Pbx3, Zfp957, Vapb, Dcun1d1, Kpnb1,
Arhgap35, Septin7, Ercc4, Mark2, Tas1r1, Foxf2, Lhfpl3, Mctp1, Osbpl11, Arhgap22, Dync1h1, Usp34, Clock, Bcl9, Efr3a, Rab11fip2, Paqr6, Leprot, Ptpn11, Sh3bp1, Prkaa2, Pdgfa, Rtn4rl1, Sec62, Sec22c,
Ecpas, Med1, Ppp6r3, Chm, Nedd4, Rere, Spart, Pafah1b1, Slu7, Gfra2, Ahdc1, Plekha3, Alcam, Gnpda2, Wdfy3, Il6st, Trps1, Socs5, Nbn, Arid1a, 2510002D24Rik, Fam13b, Sync, Dennd5b, Tcl1b4,
Pard3, Ppp2cb, Ngrn, Ubqln2, Rfx7, Map4k3, Sh3bgrl, Brap, Ppp1r9a, Lin28b, Igf1r, Ubl3, Camsap2, Hps3, Xrn2, Ubxn2a, Ralgapb, Cul3, Top2b, Zhx3, Cfap97, Ppp2r5e, Wbp4, Tgoln1, Lrig1,
Prkar1a, Ostm1, Ctbp2, Smc3, Tdpoz4, Zfr, Stag1, Dnajc21, Cdc5l, Prkd3, Gmfg, Pcgf5, Trim34b, Map9, Sox5, Rybp, Fam76b, Sos2, Snw1, Ulk2, Slc38a1, Dym, Kdm2b, Golph3, Ppm1a,
Adcy9, Myo9a, Sav1, Sptbn1, Macf1, Pkd1, Tab2, Rspo3, Golm2, Syne1, Lrp12, Pds5b, Pafah1b2, Kif1b, Cdh15, Crebbp, Ikzf2, Rgs17, Ube3a, Rsf1, Smarca1, Nhsl2, Taf1, Nectin3, Supt16,
Uts2, Tlx1, Klf7, Trpm7, Usp25, Pnkd, Tmem64, Cd200, Nsd1, Uba3, Atxn1l, Klhl42, Reep3, Pik3r1, Spopfm2, Abhd2, Exoc5, Aktip, Dixdc1, Duxbl1, Fyn, Desi2, Apc, Yy1, 1810030O07Rik,
Akap11, Wwtr1, Cep104, Dnajc13, Pde9a, Tln1, Pum1, Hectd1, Fhip2a, Camk1d, Ston1, Meis2, Tmx4, Prkd1, Sp1, Lsm14a, Ptgis, Pcm1, Mrpl14, Cdyl, Neurod2, 2010003K11Rik, Aftph, BC004004, Vcpip1,
Brd7, Ddx56, Fam8a1, Kat6a, Zfp664, B230219D22Rik, Fyttd1, Usp9x, Prdm16, Dcaf6, Grid1, Crim1, Tcl1b2, Prdm11, Fto, Pkdcc, Tspoap1, Cab39, Sin3a, Lsm11, Senp3, Thumpd1, Snx19, Mob1a, Amfr,
Ubap1, Shisa9, Lnx2, Tcl1b5, Kat7, Nfic, Naa30, Gnb1, Parva, Mitf, Rimbp2, Ncoa1, Zfp407, Sall2, Ddx6, Nova2, Set, Sdad1, Ankrd40, Rbmxl1, Smarca5, Ppp1r1a, Ap1s2, Asxl2, Gtf3c4,
Camsap1, Hdgf, Med13l, Trim23, Bmi1, Spata31, Tacc1, Ldb2, Mkln1, Otud7b, Cdc37l1, Slc12a2, Spred2, Dlg3, Sycp1, Itprid2, Rbms2, Nudt21, Bkgd, Ptar1, Herc2, Pip4k2b, Scaf11, Gna13, Cpeb3,
Tes, Crlf2, Notch2, Son, Wdr26, Trim13, Anks1, Eif1b, Tank, Hipk1, Sox11, Ppm1l, Dstyk, Zcchc24, Rcor3, Foxn3, Trip12, Bcap29, Rbmx, Bbx, Clasp2, Zfp644, Lmtk2, Ginm1, Bid,
Tmem134, Spin1, Tlk1, Virma, Ptpn12, Katnal1, Pias1, Cbll1, Rprd2, Foxj2, Zfp106, Gpsm1, Wdr45b, Usf3, Api5, Rnf150, Shisa7, Cwc22, Plpp2, Id2, Cdc42bpa, Sgms1, Cert1, Zbtb38, Gne,
Scube3, Trim6, Senp1, Podxl, Ip6k1, Arhgef12, Trim34a, Rps6ka5, Nfe2l1, Rad1, Lpp, Tdpoz6, Yap1, Arhgef16, Mecp2, Tspyl5, Fer, Nfyb, Svil, Gabra2, Kank2, Cdc73, Elf1, Tmcc1, Ky,
Kmt2c, Zmiz1, Pde3a, Rdx, Kmt2a, Twsg1, Nfatc3, Ift57, Setd3, Rassf3, Lemd3, Ints9, Kif5b, Noazfp, Trak2, Zfp91, Six3, Brd2, Nalf1, Shkbp1, Smg7, Tspo, Trappc8, Secisbp2l, Inpp5a,
Sik3, Csrnp2, Nfix, Tes3-ps, Nkap, Hs3st6, Asb1, Dock11, Casc3, Sema5a, Zfyve9, Cnot7, Wdr82, Lrp6, Usp7, Ccdc6, Hcfc2, Syndig1l, Optn, Matcap2, Akt3, Purb, Crk, Tax1bp1, Med13,
Wapl, Dip2c, Rabgap1, Msi2, Mrgprf, Kpna4, Wdr44, Nipsnap2, Tfap2a, Snx1, Slc1a4, Dock7, Psen1, Thrb, Dcaf10, Tdpoz9, Fem1b, Ptprk, Tjp1, Cyp2u1, Rtf1, Wls, Churc1, Dctn1, Itpr1,
Zfp354c, Ptk2, Cyld, Mvd, Ube2q2, Mtcl2, Hnrnpu, Pcdhgc3, Idi1, Ehbp1, Esyt2, Hectd2, Usp47, Dmwd, Frs2, Trim44, Ano6, Pak1, Zc3h7a, Twist1, Ash1l, Arf5, Rpl28, Cers6, Tmed8,
1110059G10Rik, Ppp2r5c, Plekha7, Rabep1, Spopfm1, Arsj, Ptpn14, Rap1a, Wdr37, Map1lc3a, Syde2, Myo1c, Zfp146, Zfp24, Smu1, Msantd4, Lats2, Zyg11b, Stag2, Wnk1, Chd4, Mapk1, Itga9, Abhd13, Tmem47,
BC005624, Mettl16, Lrch3, Phf2, Tars3, Fbxo32, Ktn1, Gpatch8, Gabrb3, Tmem106b, Adam10, Ap2b1, Cryab, Taok1, Tcf20, Ciart, Tbc1d1, Stat5b, Naa10, Sap30l, Fbxo28, Chrna4, Mex3c, Popdc1, Socs7,
Eif4ebp2, Epc2, Smcr8, Agrn, P3h3, Tsc22d4, Hk1, Efcab14, Avpr2, Nrg1, Pola1, Wnt7a, Smc1a, Rsbn1l, Arid4b, Spire1, Nek4, Prnp, Pum2, Gid4, Smarce1, Nkd1, Eif4e3, Atxn7l3b, Serinc3,
Rad21, Dcp1a, Nek9, Mbnl1, Adipor2, Rassf8, Fndc10, Csgalnact2, Rnaseh2c, Usp1, Tfam, Hnrnpll, Bicd2, Dpf2, Ryk, Slmap, Pogk, Kcnip2, Trim37, Prkci, Erc1, Apbb1, Igf2, Tent4b, Mbtps1,
Fam168b, Cic, Ep300, Hipk3, Ankrd12, Slc25a12, Tor1aip1, Dek, Chst15, Vstm2l, Nsrp1, Zfat, Add1, Med21, Antxr2, Btbd2, Appl1, Brd3, Cdk5rap2, Rtf2, Spopl, Cend1, D5Ertd579e, Prkaa1, Cds2,
Baz1b, Capza2, Stk25, Ankrd42, Dpp8, Hsf2, Arhgap5
